Therapeutic Target Database, clinical trial target

Drugs by highest clinical status
Phase 1: ASP-4058 (modulator)
Investigative: VPC44116 (agonist); AFD(R) (agonist); FTY720-phosphate (agonist); VPC03090-P (agonist); AUY954 (agonist)

Function: Receptor for the lysosphingolipid sphingosine 1- phosphate (S1P). S1P is a bioactive lysophospholipid that elicits diverse physiological effect on most types of cells and tissues. Is coupled to both the G(i/0)alpha and G(12) subclass of heteromeric G-proteins. May play a regulatory role in the transformation of radial glial cells into astrocytes and may affect proliferative activity of these cells.
Class: GPCR rhodopsin
Synonyms: Sphingosine 1-phosphate receptor Edg-8; S1PR5; S1P5; S1P receptor Edg-8; S1P receptor 5; Endothelial differentiation G-protein-coupled receptor 8
Gene: S1PR5
Target: Sphingosine-1-phosphate receptor 5 (S1PR5)
